Organism: Mus musculus
Source: Rat Genome Database disease ontology annotations
Evidence codes: IAGP association of genotype and phenotype; ISO sequence orthology

Genes annotated directly (3):
- Alx4 (aristaless-like homeobox 4): IAGP from MouseDO; ISO from ClinVar; ISO from CTD PMID:11137991
- Msx2 (msh homeobox 2): IAGP from MouseDO; ISO from ClinVar PMID:10742103; ISO from CTD PMID:11137991
- Set (SET nuclear proto-oncogene): ISO from ClinVar PMID:25741868

Disease: parietal foramina
An inherited neural tube defect that is characterized by enlarged openings in the parietal bones of the skull, has material basis in mutation in the ALX4 gene or MSX2 gene.
Identifier: DOID:0060285
Synonyms: Caitlin marks; Catlin marks; Cranium Bifidum, Hereditary; Cranium Bifidum Occultum; Enlarged Parietal Foramina; foramina parietalia permagna
Parent terms: is a neural tube defect; is a Encephalocele
Child terms with annotated genes: Parietal Foramina 1 (1); Parietal Foramina with Cleidocranial Dysplasia (1); Parietal Foramina 2 (1)
